GO term: intracellular glucose homeostasis
Species: Gallus gallus
Database: Gene Ontology annotations
Description: A homeostatic process involved in the maintenance of a steady state level of glucose within a cell.
Identifier: GO:0001678
Synonyms: cell glucose homeostasis; cellular glucose homeostasis
Parent terms: is a glucose homeostasis; is a intracellular chemical homeostasis
Child terms with annotated genes: cellular response to glucose stimulus (21)
Aspect: biological process
Evidence codes: IBA biological aspect of ancestor; IEA electronic annotation; ISS sequence or structural similarity

Genes annotated directly (6):
- HK3 (hexokinase 3 (white cell)): involved in, IEA; IBA
- GCG (glucagon): involved in, IBA
- HK2 (hexokinase 2): involved in, IEA; IBA
- ATF2 (activating transcription factor 2): involved in, IEA; ISS
- HIF1A (hypoxia inducible factor 1 alpha subunit): involved in, IEA; ISS
- GCK (glucokinase): involved in, IEA; IBA

Genes annotated directly: involved in, IEA (14):
- CARTPT (CART prepropeptide)
- FOXK1 (forkhead box K1)
- FOXK2 (forkhead box K2)
- HK1 (hexokinase 1)
- HKDC1 (hexokinase 2)
- LOC107051449 (beta-arrestin-1)
- LRRC8A (leucine rich repeat containing 8 VRAC subunit A)
- LRRC8D (leucine rich repeat containing 8 family member D)
- NGFR (nerve growth factor receptor)
- NR1D1 (nuclear receptor subfamily 1 group D member 1)
- NUCKS1 (nuclear casein kinase and cyclin dependent kinase substrate 1)
- PIK3R1 (phosphoinositide-3-kinase regulatory subunit 1)
- PIK3R2 (phosphoinositide-3-kinase regulatory subunit 2)
- SIRT1 (sirtuin 1)

Further genes annotated to more specific terms (21):
- A0A8V0XY91
- CYP7A1 (cytochrome P450 family 7 subfamily A member 1)
- ERN1 (endoplasmic reticulum to nucleus signaling 1)
- FSHB (follicle stimulating hormone beta subunit)
- FSHR (follicle stimulating hormone receptor)
- GPER1 (G protein-coupled estrogen receptor 1)
- IGF1R (insulin like growth factor 1 receptor)
- LIN28A (lin-28 homolog A)
- MLXIPL (MLX interacting protein like)
- OGT (O-linked N-acetylglucosamine (GlcNAc) transferase)
- PCK1 (phosphoenolpyruvate carboxykinase 1)
- PCK2 (phosphoenolpyruvate carboxykinase 2, mitochondrial)
- PRKAA2 (protein kinase AMP-activated catalytic subunit alpha 2)
- PTPRN (protein tyrosine phosphatase, receptor type N)
- RAB11FIP2 (RAB11 family interacting protein 2)
- RACK1 (receptor for activated C kinase 1)
- RPTOR (regulatory associated protein of MTOR complex 1)
- SELENOT (selenoprotein T)
- SLC12A7 (solute carrier family 12 member 7)
- TRA2B (transformer 2 beta homolog)
- USF1 (upstream transcription factor 1)
